Phenotype: Glaucomatous visual field defect
Species: Homo sapiens
Database: Human Phenotype Ontology gene annotations
Identifier: HP:0007854
Parent terms: is a Visual field defect

Genes with this phenotype in their diseases (4):
- MYOC (myocilin): Juvenile glaucoma (ORPHA:98977, frequent)
- ASB10 (ankyrin repeat and SOCS box containing 10): glaucoma 1, open angle, F (OMIM:603383)
- CYP1B1 (cytochrome P450 family 1 subfamily B member 1): Juvenile glaucoma (ORPHA:98977, frequent)
- EFEMP1 (EGF-like fibulin extracellular matrix protein 1): Juvenile glaucoma (ORPHA:98977, frequent)
